Relations of Homo sapiens HGFAC in MSigDB transcription factor motif sets, through Pathway Commons

HGFAC has its expression controlled by HNF1A; STAT6.